Organism: Mus musculus
Source: Mouse Genome Informatics, Mammalian Phenotype annotations of single-gene genotypes

Genes whose perturbation gives this phenotype (6):
- Cdh23 (cadherin related 23 (otocadherin)): Cdh23<v-2J>/Cdh23<v-2J> PMID:18339676
- Cobl (cordon-bleu WH2 repeat): Cobl<tm1.1Bqu>/Cobl<tm1.1Bqu> PMID:30157434
- Grxcr2 (glutaredoxin, cysteine rich 2): Grxcr2<tm1.1Dck>/Grxcr2<tm1.1Dck> PMID:30157177
- Myo6 (myosin VI): Myo6<chl>/Myo6<chl> PMID:23485424
- Osbpl2 (oxysterol binding protein-like 2): Osbpl2<em1Cya>/Osbpl2<em1Cya> PMID:35041619
- Pcdh15 (protocadherin 15): Pcdh15<av-3J>/Pcdh15<av-3J> PMID:18339676

Further genes annotated to more specific terms (4):
Ush1g, Ptk7, Pdzd7, Celsr1

Phenotype: abnormal outer hair cell kinocilium morphology
any structural anomaly of the nonmotile primary cilium that is found at the apical surface of outer hair cells
Identifier: MP:0011062
Synonyms: abnormal outer hair cell kinocilia morphology
Parent terms: is a abnormal outer hair cell stereociliary bundle morphology; is a abnormal kinocilium morphology
Child terms with annotated genes: abnormal outer hair cell kinocilium location or orientation (6)
